Organism: Homo sapiens
Source: Enrichr library GO Molecular Function 2026
Set type: genes annotated to a Gene Ontology molecular function
Resource: http://www.geneontology.org/

Genes (12):
- CDKN2A (cyclin dependent kinase inhibitor 2A)
- RPL5 (ribosomal protein L5)
- HTRA2 (HtrA serine peptidase 2)
- RPL23 (ribosomal protein L23)
- RPL37 (ribosomal protein L37)
- LIMK1 (LIM domain kinase 1)
- RPS15 (ribosomal protein S15)
- RPS7 (ribosomal protein S7)
- BAG5 (BAG cochaperone 5)
- FBXO5 (F-box protein 5)
- RPL11 (ribosomal protein L11)
- RPS20 (ribosomal protein S20)

Gene list: Ubiquitin Ligase Inhibitor Activity (GO:1990948)
